Disease: osteogenesis imperfecta type 20
Species: Rattus norvegicus
Database: Rat Genome Database disease ontology annotations
Description: An osteogenesis imperfecta characterized by osteopenia, skeletal deformity, and both healed and new fractures on radiography that has material basis in homozygous or compound heterozygous mutation in MESD on chromosome 15q25.1.
Identifier: DOID:0111849
Synonyms: MESD-RELATED CONDITION; OI20; osteogenesis imperfecta type XX
Parent terms: is a autosomal recessive disease; is a osteogenesis imperfecta
Evidence codes: ISO sequence orthology

Genes annotated directly (1):
- Mesd (mesoderm development LRP chaperone): ISO from OMIM; ISO from ClinVar PMID:25741868
